Urban cutaneous leishmaniasis
Homo sapiens, DisGeNET, curated associations

UMLS: C0086541
Class: Disease or Syndrome

Associated genes (8):
- IFNG (interferon gamma): score 0.31; CTD; 3 papers
- IL1B (interleukin 1 beta): score 0.31; CTD; 1 papers
- IL10 (interleukin 10): score 0.31; CTD; 1 papers
- TNF (tumor necrosis factor): score 0.31; CTD; 1 papers
- IL4 (interleukin 4): score 0.30; CTD; 1 papers
- CXCL8 (C-X-C motif chemokine ligand 8): score 0.30; CTD; 1 papers
- MMP2 (matrix metallopeptidase 2): score 0.30; CTD; 1 papers
- CCL2 (C-C motif chemokine ligand 2): score 0.30; CTD; 1 papers
